# agammaglobulinemia 8B

Organism: Homo sapiens
Source: Alliance of Genome Resources disease annotations
Evidence codes: IAGP association of genotype and phenotype

An agammaglobulinemia that is characterized by onset of recurrent infections in early childhood and that has material basis in homozygous loss-of-function mutation in the TCF3 gene on chromosome 19p13.

Associated genes (1):
- TCF3 (transcription factor 3): implicated, IAGP

Identifier: DOID:0081143
Synonyms: agammaglobulinemia 8B, autosomal recessive; agammaglobulinemia, autosomal recessive, due to TCF3 defect; AGM8B
Parent terms: is a autosomal recessive disease; is a Agammaglobulinemia 8
